Organism: Homo sapiens
Source: Probes & Drugs

Targets (16):
- ALDH1A1 (aldehyde dehydrogenase 1 family member A1): biochemical pActivity 4.53
- ALOX15 (arachidonate 15-lipoxygenase): biochemical pActivity 4.8
- CYP1A1 (cytochrome P450 family 1 subfamily A member 1): biochemical pActivity 5.82
- CYP1B1 (cytochrome P450 family 1 subfamily B member 1): biochemical pActivity 8.02
- CYP3A4 (cytochrome P450 family 3 subfamily A member 4): biochemical pActivity 5.2
- HDAC6 (histone deacetylase 6): biochemical pActivity 5.85
- HSD17B10 (hydroxysteroid 17-beta dehydrogenase 10): biochemical pActivity 4.5
- KMT2A (lysine methyltransferase 2A): biochemical pActivity 4.4
- LEF: biochemical pActivity 4.8
- MAPK1 (mitogen-activated protein kinase 1): biochemical pActivity 4.9
- MAPT (microtubule associated protein tau): biochemical pActivity 5.48
- MEN1 (menin 1): biochemical pActivity 4.4
- RORC (RAR related orphan receptor C): biochemical pActivity 5.82
- SMN1 (survival of motor neuron 1, telomeric): biochemical pActivity 7.25
- TP53 (tumor protein p53): biochemical pActivity 5.75
- TSHR (thyroid stimulating hormone receptor): biochemical pActivity 4.7

Compound: pifithrin-alpha
